Organism: Homo sapiens
Source: ChEA3, GTEx co-expression library
Content: the 300 genes whose expression follows the factor's most closely across GTEx samples

Co-expressed genes (300):
RPAP2, TUBGCP4, ZNF420, ZBTB41, ZNF566, ZNF461, TOGARAM1, ZNF721, GPALPP1, ZFP37, TRIM23, EIF4A2, POLR3F, ZNF25, ZNF285, ZNF30, VN1R1, ZNF549, ACVR2B, ZNF253, ORC4, LINC02693, ZFYVE9, ZNF568, ZNF181,
ZFP30, ZNF197, SPIN3, USP22, NBEA, ZNF112, NKAPD1, GNPDA2, ZNF302, ZNF585A, USP45, ZNF37A, ICA1L, ZNF382, GPATCH8, OIP5-AS1, AMIGO1, PPP3CB, CLVS2, ICE1, MAPK9, GPRASP3, RUFY2, PWAR6, BIVM,
DSTYK, RNF144A, VPS50, ZNF286B, RPRD2, ZC3H8, ADAM22, TTC7B, GNRHR2, PCDHGC4, ZNF614, ASH1L, ZNF175, STXBP5L, DENND5B, KCND2, SP4, CNKSR2, SCN2A, ZFP2, RBFOX2, TNKS, ASNSD1, ZNF337, ZNF594,
FAM133B, PCLO, PAK5, UNC80, ZDBF2, CECR2, GPR137C, TRAPPC6B, MBD5, GPHN, KCTD8, CLASP1, MTMR7, GRIK2, SYT4, CHM, ZNF547, ZNF527, CLASP2, GPR158, ARMC8, KIAA0408, MBLAC2, ANKRD26, ZNF132,
ARL14EP, EID2B, ZNF605, MICU3, NRXN3, SMIM13, KCNA1, CALN1, MOSMO, MATR3, PCDHA6, ALS2, ANKRD13C, FAN1, ZNF248, STXBP1, ZNF615, POLR3A, RALY, RBFADN, PURB, ZNF835, DYNC1H1, PSD3, CDH18,
SH3GL2, SCN8A, TERF2, PCDHA5, KCTD6, NPTX1, KIF1B, KLC2, AMER3, NMNAT2, C2CD5, ZNF484, DIRAS2, ENO2, B4GALNT1, CNTNAP1, LINC01719, KBTBD3, ZNF286A, ZSCAN26, MSANTD4, TDRKH-AS1, ZNF540, VSX1, PRRT2,
CAMK4, ZNF227, ZDHHC17, ANK2, SLC12A5, SYT2, SLC2A11, MTMR9, PGBD1, KIAA0087, TRIM9, B4GALT6, ADD2, GPRASP1, TMEM161B-DT, SPTBN4, TMEM266, POMGNT2, PPM1H, GTPBP10, BOLA3-DT, CACNG2, GRM1, ARMC1, KIAA0513,
POU6F1, SLC25A46, BCDIN3D-AS1, ZFP82, UPF3B, MAGEE2, PCDHA8, CHN2, ZFP1, DNM1L, ANK3, FSTL5, ZNF441, SMIM8, PAX6, GABRB2, LHFPL4, UNC79, SRRM4, KCNC1, COG1, CHIC1, GGT7, CALM1, LINC01963,
ZNF157, ZNF493, SNAP25, WAC, ZNF702P, TEF, ATP2B2, PKD1, OPCML, ZNF583, RPRD1A, SNAP91, ZNF542P, PCDHAC2, TTC21B, SLC35F3, LMBRD2, NRG2, CDH15, SLC8A2, WDR17, DROSHA, TAS2R4, HTR5A, RIT2,
RFXAP, TMEM120B, SALL2, LZTS3, PCDHA2, PTPRR, XKR7, RIMS1, APBB1, TBC1D24, ZNF772, ZNF554, PCDHA11, NECTIN2, MYT1, THAP10, UBAP1L, NEXMIF, HTR5A-AS1, CACNB4, ZNF470, SCAMP2, CLVS1, AAK1, ZNF781,
CA10, RNF146, HECTD4, CNOT7, SCAI, KLC1, CACNA1B, ZNF879, SPOCK1, MMP24, DFFB, ANKRD46, OTUD6B-AS1, ZNF785, ZKSCAN8P1, LINC02060, HERC2, C14orf132, PPFIA4, HACE1, DYNC1I1, TTC33, FAXC, RUNX1T1, MAPT,
AJM1, KBTBD6, RBFOX3, CELSR3, NKIRAS1, FRRS1L, BEND6, KCNT1, BSN, ZNF521, RAB9B, KRTAP5-AS1, MADD, PARP2, C3orf49, LINC00304, EML5, ADGRB3, ZBTB18, CROCCP3, ZIC3, MTCL1, RPS6KL1, ZSCAN30, CASTOR3P

Transcription factor: ZNF510 (zinc finger protein 510)
